Set: positive regulation of cellular component organization (GO:0051130)
Species: Caenorhabditis elegans
Database: WormEnrichr library GO Biological Process 2018
Set type: genes annotated to a Gene Ontology biological process

Genes (19):
dab-1 casy-1 ced-4 unc-104 gsnl-1 ced-9 rpm-1 ric-7 nekl-2 egl-1 mca-3 fsn-1 chc-1 ppm-2 sel-2 mtm-3 wah-1 cdk-5 ced-3
